Organism: Caenorhabditis elegans
Source: Gene Ontology annotations
Aspect: biological process
Evidence codes: IEA electronic annotation; IMP mutant phenotype

Genes annotated directly (4):
- pat-3 (Integrin beta pat-3): involved in, IMP PMID:23283987; IEA
- pat-4 (Integrin-linked protein kinase homolog pat-4): involved in, IMP PMID:23283987
- pat-6 (Paralyzed arrest at two-fold protein 6): involved in, IMP PMID:23283987
- rnf-5 (E3 ubiquitin ligase rnf-5;RING finger protein 5;RING-type E3 ubiquitin transferase): involved in, IMP PMID:15210732

Further genes annotated to more specific terms (43):
- unc-94 (Tropomodulin)
- pfn-2 (Profilin-2)
- tnt-4 (Troponin T, skeletal muscle)
- myo-5 (MYOsin heavy chain structural genes)
- tnt-2 (Troponin T)
- rho-1 (Ras-like GTP-binding protein rhoA)
- dys-1 (Dystrophin;Dystrophin-1)
- pfn-3 (Profilin-3)
- unc-52 (Basement membrane proteoglycan;Basement membrane-specific heparan sulfate proteoglycan core protein;Ig-like domain-containing protein)
- unc-22 (Twitchin;non-specific serine/threonine protein kinase)
- cul-3 (Cullin family profile domain-containing protein;Cullin neddylation domain-containing protein;Cullin-3)
- aipl-1 (Anaphase-promoting complex subunit 4-like WD40 domain-containing protein)
- unc-54 (Myosin-4)
- dyc-1 (Dystrophin-like protein 1)
- unc-27 (Troponin I 2)
- mei-1 (Meiotic spindle formation protein mei-1)
- unc-78 (Actin-interacting protein 1)
- fli-1 (Protein flightless-1 homolog)
- mel-26 (Protein maternal effect lethal 26;Protein roadkill)
- tmd-2 (Tropomodulin)
- unc-89 (Muscle M-line assembly protein unc-89)
- unc-15 (Paramyosin)
- unc-45 (UNC-45/Cro1/She4 central domain-containing protein)
- dyb-1 (Dystrobrevin-1)
- sorb-1 (SH3 domain-containing protein;Sorbin and SH3 domain-containing protein 1 homolog)
- pat-10 (EF-hand domain-containing protein)
- hcp-2 (HoloCentric chromosome binding Protein)
- tnt-3 (TropoNin T;Troponin T)
- sgn-1 (Sarcoglycan complex subunit protein)
- myo-6 (Myosin motor domain-containing protein;Myosin_tail_1 domain-containing protein)
- unc-82 (Protein kinase domain-containing protein)
- slo-1 (BK channel;Calcium-activated potassium channel slo-1)
- stn-1 (Syntrophin-1)
- igdb-1 (Ig-like and fibronectin type-III domain-containing protein 1)
- unc-96 (CRE-UNC-96 protein)
- unc-98 (Zinc finger protein unc-98)
- mup-2 (Troponin T)
- nmy-3 (Myosin motor domain-containing protein)
- myo-3 (Myosin-3)
- myo-2 (Myosin-2)
- F53E2.2 (Actin-depolymerizing factor 1)
- myo-1 (Myosin-1)
- igdb-2 (Ig-like and fibronectin type-III domain-containing protein 2)

GO term: striated muscle cell development
The process whose specific outcome is the progression of a striated muscle cell over time, from its formation to the mature structure. Striated muscle cells contain fibers that are divided by transverse bands into striations, and cardiac and skeletal muscle are types of striated muscle.
Identifier: GO:0055002
Parent terms: is a muscle cell development; part of striated muscle cell differentiation
Child terms with annotated genes: myofibril assembly (44)
